Paramyotonia congenita
Homo sapiens, Enrichr library Rare Diseases GeneRIF ARCHS4 Predictions

Set type: genes associated with a disease
Resource: https://www.ncbi.nlm.nih.gov/gene/about-generif

Genes (200):
YBX3, XIRP2, NFE2L1, ADPRHL1, RBM24, KLHL31, CACNA1S, KLHL41, PRKACA, SYPL2, SEMA6C, FHL1, TMEM38A, OBSCN, TNNI1, FYCO1, MYO18A, SYNPO2L, RPL3L, PPP1R3C, PFKM, TNNT3, SGCG, KIF13A, ASB5,
MYOM2, SYNM, NEB, TRDN, CACNB1, CMYA5, PADI2, RTN2, FBXO40, LRRC2, DES, ALPK3, GYS1, PDLIM3, USP13, ZBTB47, SLC25A4, MB, TNNC2, SLN, UNC45B, BIN1, ACO2, CASQ2, DUSP13B,
MYH2, TXLNB, ACTA1, RPL7P3, PGM1, TPM2, TRIM63, CLCN1, MYADML2, JPH1, CORO6, CH17-472G23.4, SPEG, BTBD1, ART1, TCEA3, MYO18B, OGDH, ANKRD2, ABLIM2, SVIL, CAVIN4, VGLL2, MYOT, CLIC5,
TCAP, MYPN, KIF1C, PDE4DIP, HRC, MSS51, MYH7, ABRA, MYOM3, MYBPC1, HSPB8, WI2-1896O14.1, FBP2, ATP2A1, SMCO1, PPP1R12B, FHL3, MYH1, NRAP, SH3BGR, STYXL2, SYNPO, PGAM2, SMTNL1, SRPK3,
DUSP29, APOBEC2, COQ8A, RYR1, C10orf71, SGCA, SCN4A, TRIM54, EHBP1L1, MYOZ1, FITM1, S100A1, TACC2, COX6A2, LRRC39, SCN1B, AGL, ACTN3, MYOZ3, XIRP1, CAND2, JPH2, HJV, PTP4A3, LDB3,
PEBP4, ENO3, CALML6, KLHL40, SNTA1, MYBPC2, HSPB7, PHKA1, MAP4, PERM1, MYL3, MFN2, SORBS1, PRKAG3, TNNC1, SRL, HSPB2-C11orf52, TMEM52, UBR3, TMOD4, TNNT1, CKMT2, PACSIN3, RP11-766F14.2, UCP3,
CASQ1, MYL11, PFKFB1, GPD1L, HHATL, SMTNL2, ANKRD23, TNNI2, DHRS7C, CSRP3, LRRC20, KCNJ12, LRRC14B, MYL1, CACNG1, PLPP7, ASB2, MYOZ2, PPP1R3A, SMPX, TTN, CKM, STAC3, NT5C1A, SHISA4,
AMPD1, MYF6, OPTN, YIPF7, KLHL38, PPDPFL, EEF1A2, CAP2, PYGM, LDHD, MYOM1, DCAF6, ADSS1, MYLK2, CA3, SMYD1, LMOD2, PROB1, HSPB6, FXYD1, ASB10, AC013461.1, ASB11, ATP2A2, ACTN2
